Organism: Mus musculus
Source: miEAA, GO Annotations indirect mature

microRNAs (74):
mmu-let-7b-5p, mmu-let-7d-5p, mmu-let-7e-5p, mmu-miR-1187, mmu-miR-1199-5p, mmu-miR-124-3p, mmu-miR-129-5p, mmu-miR-136-5p, mmu-miR-149-5p, mmu-miR-181a-5p, mmu-miR-185-5p, mmu-miR-190a-5p, mmu-miR-19b-3p, mmu-miR-1a-3p, mmu-miR-1b-5p, mmu-miR-200a-3p, mmu-miR-203-3p, mmu-miR-203-5p, mmu-miR-204-5p, mmu-miR-206-3p, mmu-miR-211-5p, mmu-miR-212-5p, mmu-miR-22-5p, mmu-miR-24-3p, mmu-miR-297a-5p,
mmu-miR-297b-3p, mmu-miR-3062-5p, mmu-miR-3067-5p, mmu-miR-3073a-3p, mmu-miR-3076-5p, mmu-miR-3094-5p, mmu-miR-30a-5p, mmu-miR-30d-5p, mmu-miR-3108-5p, mmu-miR-324-3p, mmu-miR-329-3p, mmu-miR-337-3p, mmu-miR-338-5p, mmu-miR-340-5p, mmu-miR-34b-5p, mmu-miR-362-3p, mmu-miR-381-3p, mmu-miR-425-5p, mmu-miR-434-3p, mmu-miR-452-5p, mmu-miR-466a-3p, mmu-miR-466a-5p, mmu-miR-466b-3p, mmu-miR-466c-3p, mmu-miR-466d-3p,
mmu-miR-466d-5p, mmu-miR-466e-3p, mmu-miR-466e-5p, mmu-miR-466i-3p, mmu-miR-466i-5p, mmu-miR-466k, mmu-miR-466l-5p, mmu-miR-466m-3p, mmu-miR-466o-3p, mmu-miR-466p-3p, mmu-miR-466p-5p, mmu-miR-467g, mmu-miR-495-3p, mmu-miR-5101, mmu-miR-574-5p, mmu-miR-653-5p, mmu-miR-675-3p, mmu-miR-680, mmu-miR-690, mmu-miR-706, mmu-miR-758-3p, mmu-miR-7b-5p, mmu-miR-874-3p, mmu-miR-9-5p

microRNA set: neuron projection extension (GO:1990138)
